Organism: Rattus norvegicus
Source: miEAA, miRBase Cluster precursor

microRNAs (2):
- rno-mir-489
- rno-mir-653

microRNA set: chr4 28658882 28659628
